# GON4L

Organism: Homo sapiens
Source: Enrichr library Enrichr Submissions TF-Gene Coocurrence
Set type: genes that most often occur with a transcription factor in gene lists submitted by users
Resource: http://amp.pharm.mssm.edu/Enrichr

Genes (299):
ACIN1, ADAR, AFDN, AFF1, AGO2, AGRN, AHCTF1, AHNAK, AKAP13, AKAP9, ANK3, ANKRD11, ANKRD12, ANKRD17, ARHGAP21, ARHGEF11, ARHGEF12, ARHGEF2, ARID1A, ARID1B, ARID2, ARID4B, ASAP1, ASH1L, ASXL1,
ATF7IP, ATM, ATP2B4, ATP6V0A1, ATRX, ATXN2, ATXN2L, BAZ1B, BAZ2A, BAZ2B, BCL9L, BCLAF1, BDP1, BHLHE40, BIRC6, BPTF, BRD2, BRD4, BRWD1, CAMSAP2, CAMTA1, CCAR1, CDC42BPA, CDK12, CDK13,
CELSR1, CEP192, CEP250, CEP350, CFLAR, CHD2, CHD4, CHD6, CHD7, CHD8, CHD9, CLASP1, CLEC16A, CLIP1, CLK2, CLTC, CNOT1, COLEC11, COPA, CPEB4, CREBBP, CTDSP2, CUX1, DAP3, DDR2,
DDX17, DDX6, DGKD, DHX8, DHX9, DICER1, DIDO1, DLG1, DMTF1, DNMT1, DNPEP, DOCK9, DST, DYNC1H1, EFNA2, EGR1, EIF3A, EIF4G1, EIF4G3, EP300, EP400, EPRS1, ERC1, FADS1, FANCA,
FAT1, FLNB, FNBP4, FOS, FOSL2, FRYL, FUBP1, GATAD2B, GDI2, GIGYF2, GLG1, GLS, GNAS, GOLGA4, GOLGB1, GPATCH8, GPI, GSE1, HECTD1, HELZ, HERC1, HERC2, HHAT, HIPK1, HNRNPU,
HOOK1, HOOK2, HOOK3, HP1BP3, HTT, HUWE1, HYOU1, IGF1R, IGF2R, IL6ST, INO80, IQGAP1, ITSN1, JAK1, JMJD1C, KANSL1, KAT6A, KAT6B, KDM5B, KHDC4, KIDINS220, KIF1B, KIF21B, KMT2A, KMT2B,
KMT2C, KMT2E, LCOR, LMNA, LPP, LRCH3, LRIG1, LRP6, LUC7L3, LYST, MACF1, MAP4, MAP4K4, MBNL1, MDN1, MED1, MED13, MED13L, MELTF, MGA, MRTFA, MSTO1, MTOR, MYCBP2, MYH9,
MYO9B, NAV1, NAV2, NCOA1, NCOA3, NCOR1, NCOR2, NF1, NFAT5, NIPBL, NKTR, NLRP6, NOTCH1, NOTCH2, NSD1, NUMA1, OGA, OGT, PARD3, PCM1, PDE4DIP, PDPK1, PHC3, PHF3, PHIP,
PIGU, PITRM1, PKN1, PLEC, PNISR, PNN, POGZ, POLR1B, POLR1G, POLR2A, PRDM2, PRKCSH, PRKDC, PRPF8, PRRC2B, PRRC2C, PUM1, PXDN, RABGAP1L, RANBP2, RAPGEF6, RBM25, RBM39, RBM5, RBM6,
RERE, REV3L, RIF1, RNF213, RPRD2, RREB1, RSF1, RUSC1, SEC16A, SETD2, SETD5, SF3B1, SIN3A, SLTM, SMARCA4, SMARCC1, SMG1, SNX27, SON, SPAG9, SPEN, SPTAN1, SPTBN1, SRCAP, SRRM2,
SRRT, SRSF11, STAT1, STAT3, SVIL, SYNE1, SYNE2, SYT11, TAOK1, THOC2, THRAP3, TNRC6A, TNRC6B, TPR, TRAF3, TRIM33, TRIO, TRIP12, TRRAP, UBAP2L, UBR4, UBR5, USP24, USP34, UTRN,
VCL, VPS13B, VPS13C, VPS13D, VSIG2, WDFY3, WNK1, WSB1, XPO1, XRN1, YEATS2, YLPM1, YY1AP1, ZBTB40, ZC3H11A, ZFHX3, ZKSCAN1, ZMIZ1, ZMYM2, ZMYM4, ZMYND8, ZNF292, ZNF638, ZZEF1
